Gene list: central gray substance of midbrain, right
Species: Homo sapiens
Database: Harmonizome dataset Allen Brain Atlas Adult Human Brain Tissue Gene Expression Profiles
Set type: tissue
Association: gene-tissue associations by differential expression of gene across tissues
Measurement: gene expression by microarray

High expression (345):
ENHO, BAALC, SLC25A48, ZNF853, SLC6A11, DRD5, NAP1L3, GJB6, LUZP2, COMP, C2orf72, FEV, GATA3, PFN4, ZNF252P, RNF180, SLC27A5, SULT1C4, CRABP1, HBD, SDCBP2, PRY2, TNC, HBA1, PAWR,
NPAS3, ASRGL1, SLC2A10, VEGFB, CPLANE2, MINAR2, HBB, H3C2, TPH2, TRIL, HBA2, SCARA3, ID4, SLC18B1, PEBP4, FZD2, OTX1, TSPYL4, TDRG1, AHCYL1, BCL2, ATP1B2, ZBTB43, ACSS3, CD6,
HSFY1, C1QTNF1, MIR9-1HG, CHPT1, GPR75, CEACAM4, SERPINE2, NDRG2, RARRES2, ADCYAP1R1, CTHRC1, SOX14, ZNF280A, BBOX1, GLUD2, BGN, RFX4, BEX4, TCF7L1, S1PR1, SLC12A1, TST, ASIC1, NT5E, APOC4,
GRIN2D, SDC4, PSD2, COL11A1, SDC3, ADGRG2, VWC2L, SHISA3, ZNF157, SLC6A4, GSDMD, EDNRB, RAB31, LOC390705, KCNIP1, ATE1, MED28, ITGB3, SUGCT, TIMP3, PCDH15, WDR75, ADGRL3, SOX21, RASL12,
ZNF518B, THBS4, OR9Q1, PCGF5, ENKUR, H3C10, MTARC1, CD81, NICOL1, EBF3, CISD2, SNTB1, PRDM5, TAC1, ACACB, SLC7A10, RND2, FTO, IPO8, IMPG2, PMP2, H3C4, PCDH18, VAMP5, PLSCR4,
LYPD2, SH3BP2, INTS12, ZMPSTE24, PRDX1, CD38, ARHGEF5, SPX, SHOX2, ANGPTL4, SERPINI2, SPMIP5, LINC00261, FAM89A, MT1E, CBX5, TFF3, EBPL, NTN1, POU3F2, SEPHS1P4, AQP5, AMIGO2, HVCN1, HPSE2,
FREY1, MTARC2, PON3, FXYD1, PTPMT1, NKIRAS1, ANO9, RUFY1, LRRC8E, NAP1L5, SYTL4, SLC30A10, GNA12, TMT1A, HIC1, H3C7, DCAKD, AIRE, EN1, DRC2, LINC00310, SENP8, GPR45, ALDH18A1, NRTN,
LRRC8A, KRT10-AS1, CT45A6, SERF1B, STK32B, SASH1, IRX2, APOE, MIR99AHG, GJB2, ADRA1A, EFCAB3, AFF2, CWC15, CGNL1, ZNF483, LOC90246, HACD3, C4A, PHF12, UGGT1, CST5, GPSM2, PEG3, DDC,
PWAR5, PRKD3, ZBTB26, STXBP4, CITED4, CD82, SLC40A1, GALR2, OR11H4, METRN, PPARA, CSMD3, GSTM1, GASK1B, KCNH6, KLF12, PBXIP1, C1QTNF12, EYA1, PABPC1L2B, MASP1, PLA2G5, SLC14A1, TCEAL1, SRD5A2,
DBH, TSPAN3, GJA1, HEPH, KCNC4, LTB, ZNF257, KLHL14, EFEMP1, BACH1, CD83, CD48, MRO, CRIM1, KLRC4, MXRA8, INPP5F, NOS1, ZFHX4, CARD10, CALR, MGST1, FIBIN, TOR1AIP1, SGSM1,
VPS37D, DGKK, GTF2IP1, CD99P1, TLE6, ZNF735, S100A16, LOC100132831, LOC400750, GPATCH11, PHGDH, NRP2, HCRTR1, F11, ZNF607, TYW3, ADCYAP1, MGC24103, IL21R, LOC389199, STARD7, MN1, GPN1, USP10, SCARNA17,
GABRG2, TREX1, KCNJ15, GCH1, SLC22A17, MAPK4, RAVER1, FBXL13, LEPROT, PDGFRA, TCF7L2, ZNF275, MYBPC1, ZNF280B, PAICS, EGFL6, SLC17A8, KCNN3, ALDH5A1, GH1, IRX4, SOX1, SPCS1, CTDP1, SELENOM,
MALL, GLUD1, YAP1, TBCEL, ABAT, SMO, GLI3, NKAIN4, UMOD, FGFR3, PLPP3, ZNF613, ZEB1, ST8SIA6, LAMA4, PLRG1, CSKMT, DNAI4, NAALAD2, POU4F1, IGSF1, NEBL, AK3, NOTCH2, GTPBP4,
SNTA1, IRX1, SARAF, CEBPG, YES1, SCRN1, HHAT, WNT6, HMGN5, TRIM25, LCA5L, PPP2R5A, ANKRD55, PRMT6, DARS1, SORD, GLRA2, SLC7A3, NLGN4Y, CASK

Low expression (318):
ECT2, PDS5A, CDH3, TMEM120B, WHR1, PKP2, PRKCD, OR10K1, TNFSF13B, SNRPCP2, ATG14, RMP64, PIGB, KNTC1, C4BPB, VPS52, DALRD3, SLC30A4, SUSD6, ODF4, PMM2, TSPAN17, EIF4A1, ZNF439, G2E3,
PPP6C, TRMT10B, RFT1, LINC01347, NCAPG2, PRCC, PIP4K2C, WRNIP1, NFS1, SMIM19, PTER, QPCTL, AMMECR1L, TBC1D3F, A1BG, HDAC3, TBC1D23, L3MBTL2, CFAP74, TINAG, IL17RA, PSMD3, INTS7, SHBG, CNOT10,
ASB9, ORM1, CEP126, HAUS7, ETHE1, FAM78A, SECISBP2, LYN, ALDH8A1, BIN3, JCHAIN, MFSD6L, CNNM4, REL, LSM14B, SNW1, EIF2S1, TPD52L2, GTF3A, CLDN15, FPR2, PIGL, POLR2J4, PARP6, LRRC56,
MTBP, SUPT7L, BFAR, TSPAN1, COLGALT1, SELENOI, GATB, CATSPER2P1, ZFAND2B, SUGT1P3, SPATA2, GTPBP2, C2orf81, LMBR1L, FAM24B, DKFZP586I1420, CREBZF, NDUFA7, RAI2, GALNT4, ARRDC1-AS1, DERL2, CWC25, STYXL1, RALGDS,
ATF4, ZP3, FCN3, TAMM41, GNPAT, FBXO4, MCPH1, KHDC4, WFIKKN2, AOPEP, HOXB6, FANCD2, PSMB11, TXNL4B, GOLGA5, ADCK1, DPP4, ZBTB11, UBE2Z, KCNK6, ICMT, EIF4A1P6, MYO5C, OGT, OR4X1,
CCL15, ZNF433, FIRRE, NOA1, DDX10P2, ATG16L2, CENPK, TMEM177, TMEM143, SKIDA1, NUP155, FHIP2A, FHOD1, MAPKAPK5, MRPL24, FAM53B, AARS2, TRAPPC2, ABCC10, PIGV, DNAJC17, YEATS2, LOC100133150, FEZ2, ENTR1P2,
ANK3, SLC9A8, AKAP8, LRTM3, STK4, TTBK1, PPP1CB, TRIM68, MARVELD3, EPOR, DLST, UBN1, CRSP8P, OR6T1, CHRNA10, SLAMF1, PTBP2, PPP3CC, LOC646903, DNAJA3, RIPOR1, MTHFD1L, MBD4, ZAN, ZNF266,
CTSE, FNIP2, RASL11B, HMGB2, RRP9, ACAD9, DNAJB12, USP25, HNRNPU, SLC39A4, CHRDL1, LOC441728, STK11IP, LINC02877, PRDM1, SLC22A14, DNA2, MMACHC, SPCS3, RAD18, FOSL2, TBC1D9B, SND1-IT1, TEX261, DOP1B,
ZNF497, LOC100240734, AFG1L, SLX9P1, CFAP263, PBX2, IKZF4, ZBTB17, PTPN18, CD244, SFXN3, WHAMM, VTA1, TNIP3, ST3GAL1, SMC4, EXOSC9, SART3, TRMT1L, LOC114224, KRTAP4-11, EHD4, DGCR5, HNRNPDL, MLH1,
LINC01114, TMEM198B, NOP2, SFXN4, TSC2, KRABD1, C19orf47, TMEM192, AHSG, TTLL13, POLG2, LOC644172, UQCC4, MAFB, HPS1, GBA1LP, ATP1A1, SKIC2, NOP10, IDUA, LINC00174, MICB, PPIH, ANKRD10, POLH,
C8G, INO80B, VPS33A, CDK12, RPIA, OXSM, TIAM1, MBTD1, PER1, COL26A1, MED27, SSU72L6, RECQL4, PCGF3, MST1, SLC25A24, NEMP1, FLJ12825, STK16, NUBP1, SUGT1P4-STRA6LP-CCDC180, KIF24, KBTBD12, GPR171, PHC2,
SERTAD2, PSMF1, LOC254028, LANCL1, GNB1L, ETF1, TARBP2, MIR600HG, NRBF2, OXNAD1, COG5, C2CD3, LOC554206, VPS37B, PPP6R2, SNTG2, DONSON, NCOA2, SLC25A38, SAMD12, MEF2A, KLHL26, CD164L2, LOC407835, VCX2,
HINT1, BORCS6, ANO1, TOP3B, SETD2, SNAP29, NPEPL1, RETREG2, RMC1, NFYA, ENTR1, RFC4, PCNX2, IQCB1, ATXN2L, PKD1, RNF167, CGB2
